GO term: protein catabolic process, modulating synaptic transmission
Species: Macaca mulatta
Database: Gene Ontology annotations
Description: Any protein degradation process, occurring at a presynapse, that regulates synaptic transmission.
Identifier: GO:0099546
Parent terms: is a protein catabolic process at synapse
Regulates: regulates chemical synaptic transmission
Aspect: biological process
Evidence codes: IBA biological aspect of ancestor

Genes annotated directly (1):
- RNF216 (ring finger protein 216): involved in, IBA
